Organism: Canis lupus familiaris
Source: Gene Ontology annotations
Aspect: biological process
Evidence codes: IBA biological aspect of ancestor; IEA electronic annotation; ISS sequence or structural similarity

Genes annotated directly (4):
- HSPA1A (heat shock protein 70): involved in, ISS
- CCSAP (centriole, cilia and spindle associated protein): involved in, IBA; IEA
- NAT9 (N-acetyltransferase 9): involved in, IBA
- TPR (translocated promoter region, nuclear basket protein): involved in, IBA; IEA

Genes annotated directly: involved in, IEA (10):
- CEP97 (centrosomal protein 97)
- CHMP1A (charged multivesicular body protein 1A)
- CHMP2A (charged multivesicular body protein 2A)
- CHMP2B (charged multivesicular body protein 2B)
- CHMP3 (charged multivesicular body protein 3)
- CHMP4A (charged multivesicular body protein 4A)
- CHMP4C (charged multivesicular body protein 4C)
- CHMP7 (charged multivesicular body protein 7)
- DRG1 (developmentally regulated GTP binding protein 1)
- PLK1 (polo like kinase 1)

GO term: regulation of mitotic spindle assembly
Any process that modulates the frequency, rate or extent of mitotic spindle assembly.
Identifier: GO:1901673
Synonyms: regulation of spindle assembly involved in mitosis
Parent terms: is a regulation of mitotic spindle organization; is a regulation of spindle assembly
Regulates: regulates mitotic spindle assembly
